Organism: Mus musculus
Source: Gene Ontology annotations
Aspect: molecular function
Evidence codes: IBA biological aspect of ancestor; IDA direct assay; IEA electronic annotation; IGI genetic interaction; IMP mutant phenotype; ISO sequence orthology; ISS sequence or structural similarity; NAS non-traceable author statement; TAS traceable author statement

Genes annotated directly (35):
- Cacna1a: enables, IMP (occurs in granule cell; occurs in cerebellum) PMID:10611370; IMP (occurs in Purkinje cell; occurs in cerebellum) PMID:10611370; IMP (occurs in CNS neuron (sensu Vertebrata); occurs in thalamus) PMID:12151514; IMP PMID:12827191; 6 more
- Cacna1b: enables, IMP PMID:11296258; IMP (occurs in neuron; occurs in dorsal root ganglion) PMID:12074836; IMP PMID:12827191; IEA; 1 more
- Cacna1c: contributes to, IMP (part of positive regulation of insulin secretion involved in cellular response to glucose stimulus) PMID:12881419 | enables, IMP PMID:10973973; TAS PMID:11784029; IMP (occurs in type B pancreatic cell; occurs in pancreas) PMID:12881419; IDA PMID:1385406; 13 more
- Cacna1d: enables, IEA; ISO
- Cacna1e: contributes to, IMP (part of positive regulation of insulin secretion involved in cellular response to glucose stimulus; occurs in plasma membrane) PMID:11923483 | enables, IMP (occurs in granule cell; occurs in cerebellum granule cell layer) PMID:11102459; IMP (occurs in neuron; occurs in dorsal root ganglion) PMID:11102459; IMP (occurs in CNS neuron (sensu Vertebrata); occurs in amygdala) PMID:11854466; IMP (occurs in sperm) PMID:11959138; 7 more
- Cacna1f: enables, IMP (occurs in retina) PMID:16155113; IEA; ISO
- Cacna1g: enables, IDA PMID:11230107; IEA; ISO
- Cacna1h: enables, TAS; IEA; ISO
- Cacna1i: enables, IEA; ISO
- Cacna1s: enables, IDA PMID:12954602; IMP PMID:9929471; IEA; ISO
- Cacna2d1: contributes to, IMP (part of positive regulation of insulin secretion involved in cellular response to glucose stimulus; occurs in plasma membrane) PMID:11923483; IMP (part of positive regulation of insulin secretion involved in cellular response to glucose stimulus) PMID:12881419; IEA; ISO | enables, ISO
- Cacna2d2: enables, IDA PMID:11487633; IBA; ISO
- Cacna2d3: enables, IBA; ISO; IEA
- Cacna2d4: enables, IBA; ISO
- Cacnb1: contributes to, ISO | enables, IDA PMID:1370480; IMP PMID:8943043; IMP PMID:9929471; IEA
- Cacnb2: contributes to, ISO | enables, IEA; ISO
- Cacnb3: contributes to, IEA; ISO | enables, IEA; ISO
- Cacnb4: contributes to, IEA; ISO | enables, IMP (occurs in CNS neuron (sensu Vertebrata); occurs in thalamus) PMID:12151514; IMP (occurs in forebrain) PMID:9705268; IMP (occurs in cerebellum) PMID:9705268; IEA; 1 more
- Cacng1: enables, IMP (occurs in myotube; occurs in skeletal muscle tissue) PMID:10799530; IMP (occurs in skeletal muscle tissue) PMID:15504904; IEA
- Cacng2: enables, IMP (occurs in CNS neuron (sensu Vertebrata); occurs in thalamus) PMID:12151514; IEA; IBA
- Cacng4: contributes to, IMP (part of positive regulation of insulin secretion involved in cellular response to glucose stimulus) PMID:12881419 | enables, IEA
- Calhm1 (calcium homeostasis modulator 1): enables, IDA PMID:22711817
- Catsper1 (cation channel, sperm associated 1): enables, IMP PMID:17478420; IBA; IEA; ISO
- Catsper2 (cation channel, sperm associated 2): enables, IDA PMID:21412339; IEA; ISO
- Catsper3 (cation channel, sperm associated 3): enables, IMP (occurs in sperm) PMID:17227845; IBA
- Catsper4 (cation channel, sperm associated 4): enables, IMP (occurs in sperm) PMID:17227845; IBA
- Grm7 (glutamate receptor, metabotropic 7): enables, IDA PMID:12065412
- Ncs1 (neuronal calcium sensor 1): enables, ISS; ISO
- Oprm1 (opioid receptor, mu 1): enables, ISO
- Pkd2 (polycystin 2, transient receptor potential cation channel): enables, IBA; IEA; ISO
- Ryr1 (ryanodine receptor 1, skeletal muscle): enables, IDA PMID:12954602; IDA PMID:18003898
- Tmc1 (transmembrane channel-like gene family 1): enables, IGI with Tmc2 PMID:23871232; IMP PMID:23871232; IBA
- Tmc2 (transmembrane channel-like gene family 2): enables, IGI with Tmc1 PMID:23871232; IMP PMID:23871232; IBA
- Tpcn2 (two pore segment channel 2): enables, IMP PMID:20495006
- Trpa1 (transient receptor potential cation channel, subfamily A, member 1): enables, ISO; IEA

Genes annotated directly: enables, IBA (5):
Cachd1, Cacng8, Cacng7, Cacng3, Cacng5

Shown not to apply (1):
- Tpcn2 : enables, ISS

Complexes and other annotated entities (1):
- Cav1 (caveolin 1, caveolae protein): enables, NAS PMID:22982493; ISS

Further genes annotated to more specific terms (3):
Htr1b, Rimbp2, Tspoap1

GO term: voltage-gated calcium channel activity
Enables the transmembrane transfer of a calcium ion by a voltage-gated channel. A voltage-gated channel is a channel whose open state is dependent on the voltage across the membrane in which it is embedded.
Identifier: GO:0005245
Synonyms: depolarization-activated voltage gated calcium channel activity; depolarization-activated voltage-gated calcium channel; depolarization-activated voltage-gated calcium channel activity; voltage gated calcium channel activity; voltage-dependent calcium channel activity; voltage-gated calcium ion channel activity
Parent terms: is a calcium channel activity; is a voltage-gated monoatomic cation channel activity
Child terms with annotated genes: high voltage-gated calcium channel activity (11); low voltage-gated calcium channel activity (3); voltage-gated calcium channel activity involved in cardiac muscle cell action potential (4); voltage-gated calcium channel activity involved in regulation of cytosolic calcium levels (9); voltage-gated calcium channel activity involved in positive regulation of presynaptic cytosolic calcium levels (1)
